# mdl-1 (Mad-like protein 1)

Organism: Caenorhabditis elegans
Source: ChIP-Atlas target genes
Method: ChIP-seq peaks within 1 kb of the transcription start site, averaged over public experiments; at most 1,000 genes are listed

Genes ranked by mean peak score (1000):
tasp-1, rnf-113, K01G5.10, ppm-2, mif-4, ipla-6, C36E6.2, iff-2, F54C9.14, mtm-3, epg-9, ztf-7, rpl-15, K11H12.8, K11H12.1, mans-3, K02A6.3, puf-9, atat-2, rpl-35, epn-1, srh-2, tag-340, nhl-2, F56C9.10,
zfp-3, rpl-3, serp-1.1, ska-3, rps-12, aak-2, cbp-1, met-1, C43E11.12, hlh-11, rab-7, mex-1, W03C9.5, ubql-1, pdi-3, tatn-1, acs-2, mog-4, C09E9.1, rab-18, par-2, kbp-4, F17H10.1, eef-1A.2, haf-9,
ndk-1, cert-1, unc-16, ZK1098.12, malt-1, ceh-38, atg-9, imp-2, enpl-1, bet-2, rps-19, hsr-9, W09C5.12, adh-1, rfc-4, eef-1A.1, csb-1, F53H4.4, Y57G11C.5, rps-3A, ntl-2.1, ifet-1, rab-14, nipi-3, rpl-18A,
cyc-2.1, ZK1248.17, Y17G9B.5, H41C03.3, nhr-31, cls-2, R107.5, eor-2, epg-7, dpsm-1, C05C10.3, C09B7.2, drap-1, wip-1, larp-1, vps-25, rpl-12, lin-54, cnnm-2, R04E5.9, rme-4, D2005.4, D2005.3, zip-2, cdc-48.1,
sec-61.G, F32D8.7, F32D8.13, lgg-2, lin-23, F26F12.3, panl-3, arl-5, hsp-3, C15H9.5, gpap-1, scpr-1, egg-5, F13C5.2, eelo-2, F17C11.4, F25H9.7, ppcd-1, sym-4, T27A8.7, tos-1, T28B8.1, F09F7.6, ZK470.2, rpl-14,
K07E3.4, nhr-32, fmo-2, cts-1, C33A11.2, bag-1, rpl-11.2, ppm-1.A, C18B12.4, oga-1, C06B3.7, C06B3.6, tra-3, dld-1, nspg-9, maa-1, ccch-1, C18D11.3, his-37, C50F4.6, alh-1, epc-1, Y111B2A.12, crt-1, trap-3,
sec-61.B, Y54G11A.7, ubxn-3, mig-5, mcrs-1, lgg-1, cox-5A, cct-1, atp-1, cox-6B, nduc-2, Y71H2AM.20, npp-20, hxk-3, T26A8.4, pdtf-1, wdr-23, F56H9.2, rbr-2, ZC506.1, let-70, klc-1, atg-7, sdha-1, F55H12.7,
F58D5.5, gsp-2, ins-39, set-16, drr-2, daf-14, upp-1, pqn-51, K11D12.14, trap-2, ile-2, eef-2, clsp-1, set-21, rpl-7A, Y105C5A.1272, Y105C5A.1268, alh-8, spcs-3, K12H4.5, K12H4.3, ppat-1, ubc-7, ipla-2, din-1,
R02D5.9, R02D5.4, F21C10.10, F17E5.2, sir-2.2, vha-12, rps-28, Y41D4B.4, egl-30, C53H9.4, nhr-68, H12C20.7, sco-1, glit-1, dnj-14, C01F1.6, rml-4, F07H5.13, sec-15, C28G1.2, C05C10.7, mai-2, B0546.4, ruvb-2, T22D1.18,
K02D10.8, C07H6.9, sap-140, rps-20, ekl-4, uggt-1, set-4, gst-20, M01H9.3, C35B8.3, unc-108, spc-1, rpl-37A, bop-1, T28B11.1, tbc-14, mars-1, F58B3.6, tub-2, Y71G12A.5, imb-3, mdt-6, ZK1290.5, Y57E12AL.6, Y57E12AL.1,
dnsn-1, C24H12.4, F19B10.1, cmtr-1, slrp-1, ntl-11, F38B7.3, F38B7.17, F40F4.7, aagr-3, acer-1, eef-1G, ctf-4, K08F11.1, twf-2, cct-8, Y55F3AR.2, vig-1, H05C05.2, C04A11.5, nhr-35, nhr-49, eif-3.C, dpyd-1, T28F4.8,
dap-1, sucl-1, snr-4, tim-1, rps-15, nra-2, lin-53, Y75B8A.23, F36A2.9, mstr-1, mrck-1, tre-1, icd-2, dad-1, zyg-11, rpl-10a, Y71F9AL.9, Y57G11C.8, cgh-1, K11G12.6, C55C3.8, Y59A8B.24, snrp-40.1, rps-15A, polh-1,
F08G12.3, acdh-9, F28A10.13, ttc-7, ddp-1, plrg-1, ucr-2.1, nmat-1, vha-8, C17H12.2, ttc-4, mrps-7, cdc-14, Y57G11C.3, Y39B6A.43, E01G4.3, C17G10.13, C17G10.1, rpl-22, mig-38, ify-1, Y18D10A.4, F40F11.3, F17H10.2, klp-13,
vps-32.1, icd-1, C56C10.7, hsp-12.3, F38E11.9, bcat-1, mif-3, F13G3.10, rps-24, pek-1, T07A9.14, cup-14, ndub-8, hsp-60, Y22D7AL.10, C14A11.9, H18N23.2, egl-4, dpy-23, D2023.1, nhr-1, F08G2.5, eas-1, attf-2, F09G2.2,
nduf-2.2, dlc-1, pole-3, eef-1B.1, aco-2, mxl-3, rps-23, dpm-3, wshc-2, sax-1, mob-2, tmem-24, R11G1.2, sqd-1, set-26, dhs-25, tsr-2, D1005.4, D1005.10, nhr-135, F36A2.7, chd-7, pkhm-2, C14A11.2, T13C5.6,
C14F11.7, gldi-8, twk-5, lsm-6, spig-18, gcy-33, cpr-9, lig-4, akap-17A, clk-2, C07H6.2, jtr-1, evl-14, dcn-1, Y77E11A.7, fbxb-58, C06A1.6, mdt-1.2, T02E1.2, F02C12.3, rpl-28, mrpl-49, hst-2, cdk-7, zfyv-19,
asb-2, xbp-1, ZK154.6, ZK154.5, wapl-1, htz-1, taf-12, fbxa-90, efl-1, srx-115, F26F2.7, scpl-3, rpl-5, col-38, C27C12.4, C27C12.1, lin-9, aakg-5, B0511.11, ifbp-1, cpz-2, cpt-2, allo-1, C08F8.9, fust-1,
F33H2.8, F33H2.3, C34C12.8, cnk-1, kin-1, pkg-2, elk-2, K02C4.2, rps-13, rps-10, nfx-1, tmem-39, ubc-25, T24B8.3, rpa-2, aakg-4, W06H8.6, tmem-107, rps-26, haf-3, F57A10.2, rpn-3, hsp-110, F54D5.7, crh-1,
epg-6, pqn-70, dnj-13, F54D5.9, kin-29, wwp-1, lin-66, M60.4, Y105E8A.14, R13A5.7, ubq-1, prp-19, emb-1, K10D2.5, gmeb-1, nrde-2, klp-18, cogc-2, atad-3, F18E3.13, F18E3.12, vdac-1, atf-4, T04C10.11, R05G6.5,
ins-13, B0513.4, swsn-3, Y54G11A.2, M02F4.2, Y97E10AR.1, mrpl-28, F46H5.2, rbm-39, atg-3, akt-2, par-5, nhr-47, dnj-19, M117.3, K11D12.13, hat-1, M03C11.3, gmps-1, cap-2, fahd-1, ZK688.5, rsp-2, rsp-1, F02E9.5,
gsy-1, tag-65, ddo-2, ccz-1, Y62E10A.3, F25E5.8, nlp-4, F59C6.18, wah-1, tba-2, C47B2.2, seip-1, maph-1.1, let-526, unc-14, sec-24.1, mdl-1, Y41D4A.6, Y41D4A.4, K12H4.6, hsp-90, C47E8.4, C47E8.11, mdt-19, apb-1,
snrp-3, rsp-8, nhl-3, pdi-6, lam-1, W03F8.4, miz-1, lin-15B, cebp-1, lin-7, cpsf-1, Y54G11A.9, Y54G11A.17, elof-1, mek-5, C37A2.8, fum-1, Y105C5A.1, nhr-57, hsp-25, swp-1, rps-17, rpl-23, thk-1, rad-51,
grk-1, cash-1, F19C6.2, simr-1, Y25C1A.8, C18F10.7, C06A5.3, F47D12.9, hil-7, prp-8, bath-42, K04F10.7, F20D12.12, gst-42, D1053.2, rps-16, mut-15, fib-1, eif-3.B, pcrg-1, E04F6.6, tag-281, tag-280, dnj-9, rsp-6,
C33H5.13, sre-23, rab-5, nmat-2, T07E3.4, osgn-1, sys-1, rsl-24D1, pfs-2, agl-1, Y73B6BL.29, C48E7.1, taf-10, K03B4.2, tba-1, cox-5B, C06A6.2, asd-1, agt-2, F09E5.3, mbk-1, Y71H2AM.3, lnkn-1, ccar-1, famh-136,
ndab-2, erp-44.1, tex-2, acl-4, rpb-11, W01G7.4, C37C3.9, C37C3.2, C37C3.18, ivd-1, Y43F8B.2, mtx-1, dnj-12, cdgs-1, srh-17, hpd-1, C14B9.3, myrf-2, ash-2, nosr-1, eel-1, Y62F5A.12, hex-3, fbxb-85, tmie-1,
gst-27, gst-26, atf-6, T10B5.3, mrp-2, F28C10.3, aat-3, eat-16, gstk-2, sop-2, pcf-11, mnk-1, Y58A7A.3, C36B1.9, C04C11.25, pafo-1, lbp-9, arrd-19, F35F10.1, pdl-1, ZK6.8, F15E6.3, rpl-31, pdhk-2, sac-2,
F13H8.2, pabp-2, marc-3, vps-72, C17E4.11, cept-2, Y37D8A.4, rbc-2, ndua-8, Y54F10AM.15, ucr-2.2, F40B5.2, Y44A6C.1, tomm-20, rbg-1, plp-2, calu-1, fbxl-2, dbt-1, Y53C12A.6, zip-1, nhr-87, nhr-146, fbxa-83, tdo-2,
rbd-1, T23F6.3, C28H8.2, top-2, pde-2, npp-3, phb-2, rpl-9, lpd-7, sec-12, K02B12.2, F18G5.6, wdr-46, hpr-17, F32A11.1, mdh-2, klp-6, Y39E4B.6, F20H11.4, pfd-1, F38A1.8, F01G4.6, rpl-41.2, rpl-41.1, gnrr-1,
dhhc-3, hphd-1, rpl-13A, nhr-256, lias-1, glr-6, sft-4, D2030.2, smr-1, rpl-6, myrf-1, chst-1, cdc-6, acin-1, D2096.7, C41C4.9, nfki-1, F54F2.6, xpo-1, uvs-1, clu-1, prp-40, sec-3, R11.4, lin-59,
W05H12.4, C01A2.1, citk-1, wve-1, ima-2, hyls-1, hpo-9, R06C1.4, rps-4, Y43B11AR.3, hlh-30, tmed-10, smu-1, epg-5, B0284.3, rnf-1, ints-1, atg-16.2, rpsa-1, rbg-3, nhr-48, B0393.8, sor-3, pig-1, nrfl-1,
hrpu-2, T06E8.8, rpt-2, nhr-142, aps-1, F44E7.9, C26H9A.3, vab-10, col-181, rcat-1, hda-6, fzr-1, W02D3.4, W02D3.13, F41H10.4, pinn-1, pbs-1, hmg-1.2, grl-3, czw-1, K08D12.3, frm-10, imp-3, F10D7.5, cct-6,
alh-9, peb-1, usp-4, mcm-3AP, D2021.4, pld-1, hrg-1, hmgs-1, F25B4.4, C04G6.2, gex-3, vha-1, sqv-3, meic-1, enee-1, trpp-9, R12E2.13, misc-1, F42F12.14, F42F12.11, B0432.10, mrpl-55, kle-2, fmo-5, C29E4.12,
F59A6.11, F22F7.7, nhr-58, T09F3.7, F35A5.8, B0205.9, col-72, algn-5, Y45G5AM.9, tag-353, mask-1, cup-2, lron-10, hpr-9, hmg-11, clec-140, T05A7.6, lin-46, gakh-1, R186.8, R186.3, pab-2, nucb-1, Y71H2B.8, Y39G8B.2,
sel-10, Y48C3A.20, F21D5.7, F21D5.6, ubxn-2, syf-2, pola-1, Y47D3A.1, K04G7.1, rbg-2, T23E7.6, T22C1.12, nduf-11, cyn-3, Y94H6A.3, twk-48, rps-3, pole-1, cdk-5, Y80D4G.2, sna-3, pqn-39, cfim-2, mrps-21, jmjd-1.2,
F29B9.11, mgrn-1, pir-2, pde-12, edc-4, F55A11.6, orc-5, nra-3, cyb-1, pqn-59, eif-2Bgamma, phaf-1, F48A11.4, C04A2.15, sms-2, arr-1, C18B2.4, col-85, supr-1, dnj-28, Y57G11C.22, dpy-27, cye-1, ints-8, idh-1,
dnj-11, Y87G2A.18, Y87G2A.1, F53A3.7, F38A5.2, C32D5.11, vbh-1, rpl-36A, nuo-1, nbs-1, mrpl-17, eif-3.E, ZK673.2, Y54E10A.6, K02E2.11, C09H10.4, B0511.17, lin-28, hrpa-1, thoc-7, rpl-29, rab-19, Y62E10A.23, Y62E10A.20, T07F10.3,
mdt-26, ift-43, fut-3, spas-1, otub-2, C03A3.2, wts-1, unc-58, tom-1, memb-1, T20F10.2, K05F1.6, F43G6.8, srpa-68, srh-16, pash-1, gcy-28, cyc-1, T26G10.1, tag-294, hsp-6, C37H5.5, sur-5, cec-1, Y53F4B.9,
Y53F4B.11, C35E7.4, C35E7.12, nol-56, atg-18, wdr-83, vps-39, F53C11.5, rpl-21, Y43F8C.3, C14B9.10, mes-2, sfxn-1.5, rga-1, nhx-8, dyn-1, aars-1, aagr-2, smk-1, fip-4, abhd-5.2, R31.2, pmt-1, F54B11.5, nbet-1,
Y59E9AL.36, F26A3.4, tyr-3, rde-2, pfd-6, madd-3, ife-2, hint-1, Y56A3A.33, F21C3.7, C26B2.7, wee-1.3, siah-1, Y53C12A.11, taf-3, ogt-1, cyn-4, copz-1, K02D10.4, hil-1, egl-17, isp-1, islo-1, W01C8.5, rplp-1,
phb-1, rpl-27A, sly-1, sip-1, sas-5, rpb-3, piit-1, pas-4, acdh-7, mrpl-45, Y54G2A.26, Y119D3B.12, C11D2.4, mmad-1, Y76A2B.4, madf-9, hel-1, C26D10.4, vps-60, F41E6.15, hrpf-2, bli-6, Y20F4.8, sas-4, mpk-2
